Organism: Drosophila melanogaster
Source: FlyEnrichr library GO Biological Process 2018
Set type: genes annotated to a Gene Ontology biological process

Genes (68):
Acf, asf1, Caf1-105, Caf1-180, Caf1-55, CG5815, cid, Df31, His3, His3:CG31613, His3:CG33803, His3:CG33806, His3:CG33809, His3:CG33812, His3:CG33815, His3:CG33818, His3:CG33821, His3:CG33824, His3:CG33827, His3:CG33830, His3:CG33833, His3:CG33836, His3:CG33839, His3:CG33842, His3:CG33845,
His3:CG33848, His3:CG33851, His3:CG33854, His3:CG33857, His3:CG33860, His3:CG33863, His3:CG33866, His4:CG31611, His4:CG33869, His4:CG33871, His4:CG33873, His4:CG33875, His4:CG33877, His4:CG33879, His4:CG33881, His4:CG33883, His4:CG33885, His4:CG33887, His4:CG33889, His4:CG33891, His4:CG33893, His4:CG33895, His4:CG33897, His4:CG33899, His4:CG33901,
His4:CG33903, His4:CG33905, His4:CG33907, His4:CG33909, His4r, Iswi, mil, mle, msl-1, msl-2, Naa60, Nap1, P32, Pbp45, Pbp49, Pbp95, spn-A, spn-D

Gene set: protein-DNA complex assembly (GO:0065004)
